# Glioblastoma Multiforme

Organism: Homo sapiens
Source: DisGeNET, curated associations
Class: Neoplastic Process

Associated genes (111):
- MTOR (mechanistic target of rapamycin kinase): score 0.60; CTD, UNIPROT; 1 papers
- MDM4 (MDM4 regulator of p53): score 0.60; CGI, CTD; 1 papers
- PTK2 (protein tyrosine kinase 2): score 0.55; CTD, UNIPROT; 1 papers
- BRD2 (bromodomain containing 2): score 0.53; CTD, UNIPROT; 1 papers
- EGFR (epidermal growth factor receptor): score 0.50; CTD; 3 papers
- IDH1 (isocitrate dehydrogenase (NADP(+)) 1): score 0.50; CGI; 0 papers
- PIK3CA (phosphatidylinositol-4,5-bisphosphate 3-kinase catalytic subunit alpha): score 0.50; CGI; 0 papers
- APC (APC regulator of Wnt signaling pathway): score 0.43; CTD; 1 papers
- BMI1 (BMI1 proto-oncogene, polycomb ring finger): score 0.40; CTD; 1 papers
- CHI3L1 (chitinase 3 like 1): score 0.40; CTD; 1 papers
- CTSB (cathepsin B): score 0.40; CTD; 1 papers
- EGF (epidermal growth factor): score 0.40; CTD; 1 papers
- FN1 (fibronectin 1): score 0.40; CTD; 1 papers
- H3-3A (H3.3 histone A): score 0.40; CTD; 2 papers
- HIF1A (hypoxia inducible factor 1 subunit alpha): score 0.40; CTD; 1 papers
- IDH2 (isocitrate dehydrogenase (NADP(+)) 2): score 0.40; CGI; 0 papers
- IL1B (interleukin 1 beta): score 0.40; CTD; 1 papers
- CXCL8 (C-X-C motif chemokine ligand 8): score 0.40; CTD; 1 papers
- MET (MET proto-oncogene, receptor tyrosine kinase): score 0.40; CTD; 1 papers
- MGMT (O-6-methylguanine-DNA methyltransferase): score 0.40; CTD; 2 papers
- MMP2 (matrix metallopeptidase 2): score 0.40; CTD; 1 papers
- MMP9 (matrix metallopeptidase 9): score 0.40; CTD; 1 papers
- MYC (MYC proto-oncogene, bHLH transcription factor): score 0.40; CTD; 1 papers
- NOTCH1 (notch receptor 1): score 0.40; CTD; 1 papers
- PDGFRA (platelet derived growth factor receptor alpha): score 0.40; UNIPROT; 0 papers
- MAPK8 (mitogen-activated protein kinase 8): score 0.40; UNIPROT; 0 papers
- TERT (telomerase reverse transcriptase): score 0.40; CGI; 0 papers
- TP53BP1 (tumor protein p53 binding protein 1): score 0.40; CTD; 1 papers
- VEGFA (vascular endothelial growth factor A): score 0.40; CTD; 1 papers
- TNFSF10 (TNF superfamily member 10): score 0.40; CTD; 1 papers
- PROM1 (prominin 1): score 0.40; CTD; 3 papers
- IL2 (interleukin 2): score 0.39; CTD; 1 papers
- PRKCA (protein kinase C alpha): score 0.39; UNIPROT; 0 papers
- ATRX (ATRX chromatin remodeler): score 0.38; CGI; 0 papers
- CDK2 (cyclin dependent kinase 2): score 0.38; UNIPROT; 0 papers
- H2AX (H2A.X variant histone): score 0.38; CTD; 1 papers
- NF1 (neurofibromin 1): score 0.38; CTD; 1 papers
- NOTCH2 (notch receptor 2): score 0.38; CTD; 1 papers
- PRKN (parkin RBR E3 ubiquitin protein ligase): score 0.38; CTD; 1 papers
- AKT3 (AKT serine/threonine kinase 3): score 0.38; UNIPROT; 0 papers
- CDK6 (cyclin dependent kinase 6): score 0.37; CTD; 1 papers
- GDNF (glial cell derived neurotrophic factor): score 0.37; CTD; 1 papers
- CTSK (cathepsin K): score 0.35; CTD; 1 papers
- PIK3R1 (phosphoinositide-3-kinase regulatory subunit 1): score 0.35; CGI; 0 papers
- TGM2 (transglutaminase 2): score 0.35; CTD; 2 papers
- WT1 (WT1 transcription factor): score 0.35; CTD; 1 papers
- RECK (reversion inducing cysteine rich protein with kazal motifs): score 0.35; CTD; 1 papers
- JAG1 (jagged canonical Notch ligand 1): score 0.34; CTD; 1 papers
- RUNX1 (RUNX family transcription factor 1): score 0.34; CTD; 1 papers
- RUNX3 (RUNX family transcription factor 3): score 0.34; CTD; 1 papers
- FAT1 (FAT atypical cadherin 1): score 0.34; CTD; 1 papers
- PRKCB (protein kinase C beta): score 0.34; UNIPROT; 0 papers
- NDRG1 (N-myc downstream regulated 1): score 0.34; CTD; 1 papers
- STAG2 (STAG2 cohesin complex component): score 0.34; CGI; 0 papers
- CD9 (CD9 molecule): score 0.33; CTD; 1 papers
- HES1 (hes family bHLH transcription factor 1): score 0.33; CTD; 1 papers
- PIM1 (Pim-1 proto-oncogene, serine/threonine kinase): score 0.33; CTD; 1 papers
- PML (PML nuclear body scaffold): score 0.33; CTD; 1 papers
- LZTR1 (leucine zipper like post translational regulator 1): score 0.33; CTD; 1 papers
- HEY1 (hes related family bHLH transcription factor with YRPW motif 1): score 0.33; CTD; 1 papers
- BRD4 (bromodomain containing 4): score 0.33; CTD; 2 papers
- ERN1 (endoplasmic reticulum to nucleus signaling 1): score 0.32; UNIPROT; 0 papers
- GSTT1 (glutathione S-transferase theta 1): score 0.32; CTD; 1 papers
- H3C2 (H3 clustered histone 2): score 0.32; CTD; 1 papers
- BHLHE40 (basic helix-loop-helix family member e40): score 0.32; CTD; 1 papers
- TES (testin LIM domain protein): score 0.32; CTD; 1 papers
- POLK (DNA polymerase kappa): score 0.32; CTD; 1 papers
- SRRT (serrate, RNA effector molecule): score 0.32; CTD; 1 papers
- BCHE (butyrylcholinesterase): score 0.31; CTD; 1 papers
- CDK3 (cyclin dependent kinase 3): score 0.31; UNIPROT; 0 papers
- CSTB (cystatin B): score 0.31; CTD; 1 papers
- DUSP6 (dual specificity phosphatase 6): score 0.31; CTD; 1 papers
- FOSL2 (FOS like 2, AP-1 transcription factor subunit): score 0.31; CTD; 1 papers
- JAG2 (jagged canonical Notch ligand 2): score 0.31; CTD; 1 papers
- NOTCH3 (notch receptor 3): score 0.31; CTD; 1 papers
- RPS6KA3 (ribosomal protein S6 kinase A3): score 0.31; UNIPROT; 0 papers
- LTBP4 (latent transforming growth factor beta binding protein 4): score 0.31; CTD; 1 papers
- SUZ12 (SUZ12 polycomb repressive complex 2 subunit): score 0.31; CTD; 1 papers
- HSPB8 (heat shock protein family B (small) member 8): score 0.31; UNIPROT; 0 papers
- NLK (nemo like kinase): score 0.31; UNIPROT; 0 papers
- SIK1 (salt inducible kinase 1): score 0.31; UNIPROT; 0 papers
- SEPTIN14 (septin 14): score 0.31; CTD; 1 papers
- CCNH (cyclin H): score 0.30; CTD; 1 papers
- CSTA (cystatin A): score 0.30; CTD; 1 papers
- CTNND2 (catenin delta 2): score 0.30; CTD; 1 papers
- EPHB6 (EPH receptor B6): score 0.30; UNIPROT; 0 papers
- GRIK2 (glutamate ionotropic receptor kainate type subunit 2): score 0.30; CTD; 1 papers
- GUCY2F (guanylate cyclase 2F, retinal): score 0.30; UNIPROT; 0 papers
- IFNA2 (interferon alpha 2): score 0.30; CTD; 1 papers
- INSRR (insulin receptor related receptor): score 0.30; UNIPROT; 0 papers
- IRAK1 (interleukin 1 receptor associated kinase 1): score 0.30; UNIPROT; 0 papers
- PDK2 (pyruvate dehydrogenase kinase 2): score 0.30; UNIPROT; 0 papers
- SRPK2 (SRSF protein kinase 2): score 0.30; UNIPROT; 0 papers
- MAPKAPK3 (MAPK activated protein kinase 3): score 0.30; UNIPROT; 0 papers
- DYRK2 (dual specificity tyrosine phosphorylation regulated kinase 2): score 0.30; UNIPROT; 0 papers
- NCOR1 (nuclear receptor corepressor 1): score 0.30; CTD; 1 papers
- PRKD3 (protein kinase D3): score 0.30; UNIPROT; 0 papers
- ZBTB7A (zinc finger and BTB domain containing 7A): score 0.30; CTD; 1 papers
- TRIM33 (tripartite motif containing 33): score 0.30; UNIPROT; 0 papers
- STYK1 (STY kinase 1): score 0.30; UNIPROT; 0 papers
- LRRC59 (leucine rich repeat containing 59): score 0.30; CTD; 1 papers
- CDC42BPG (CDC42 binding protein kinase gamma): score 0.30; UNIPROT; 0 papers
- TRIB3 (tribbles pseudokinase 3): score 0.30; UNIPROT; 0 papers
- TRMT11 (tRNA methyltransferase 11): score 0.30; CTD; 1 papers
- PINK1 (PTEN induced kinase 1): score 0.30; UNIPROT; 0 papers
- TMEM135 (transmembrane protein 135): score 0.30; CTD; 1 papers
- MACIR (macrophage immunometabolism regulator): score 0.30; CTD; 1 papers
- TAF1L (TATA-box binding protein associated factor 1 like): score 0.30; UNIPROT; 0 papers
- DEUP1 (deuterosome assembly protein 1): score 0.30; CTD; 1 papers
- STKLD1 (serine/threonine kinase like domain containing 1): score 0.30; UNIPROT; 0 papers
- SLC22A10 (solute carrier family 22 member 10 (gene/pseudogene)): score 0.30; CTD; 1 papers

UMLS: C1621958
